Set: H3K4me3_CD4+ CD25- CD45RA+ Naive Primary Cells
Species: Homo sapiens
Database: Harmonizome dataset Roadmap Epigenomics Histone Modification Site Profiles
Set type: histone modification site profile
Association: gene-histone modification site profile associations by modification of histone near gene in cell or tissue
Measurement: histone DNA-binding by ChIP-seq

Genes (2163):
AACS, AAGAB, AAMP, AAR2, AARS2, AARSD1, AASDH, AASDHPPT, AASS, ABAT, ABCA2, ABCA3, ABCA7, ABCB10, ABCB7, ABCC4, ABCC5, ABCD3, ABCG2, ABCG4, ABHD1, ABHD11, ABHD14A, ABHD14A-ACY1, ABHD14B,
ABHD17B, ABHD17C, ABHD18, ABHD5, ABHD6, ABI2, ABI3, ABL2, ABLIM2, ABLIM3, ABRACL, ABRAXAS1, ABT1, ABTB1, ABTB2, ACACA, ACAD11, ACAD8, ACAD9, ACADM, ACADS, ACADSB, ACAP1, ACAP2, ACAP3,
ACAT2, ACBD4, ACBD6, ACCS, ACE, ACER2, ACER3, ACHE, ACO1, ACO2, ACOT4, ACOT7, ACOT8, ACOT9, ACOX1, ACOXL, ACP1, ACP2, ACSL1, ACTR10, ACTR1B, ACTR3, ACTR3B, ACTR5, ACTR6,
ACVR1C, ACY3, ACYP2, ADAM17, ADAM9, ADAMTS6, ADAMTS7, ADAMTSL4, ADARB2, ADAT1, ADAT2, ADAT3, ADCK1, ADCK5, ADCY3, ADCY6, ADGRG6, ADH5, ADHFE1, ADI1, ADIPOR2, ADISSP, ADK, ADPRH, ADPRM,
ADPRS, ADRA2A, ADRB1, ADRB2, ADSL, ADSS1, AFAP1L1, AFF3, AFG3L1P, AFG3L2, AFMID, AFTPH, AGA, AGBL3, AGFG2, AGGF1, AGL, AGO1, AGO3, AGO4, AGPAT4, AGPS, AGRN, AHCTF1, AHCYL1,
AHR, AHSA1, AIF1L, AIG1, AIMP2, AK5, AK7, AK9, AKAIN1, AKAP10, AKAP11, AKAP5, AKAP7, AKAP9, AKR1A1, AKR1B1, AKR7A2, AKR7A3, AKT1S1, ALDH1A2, ALDH1B1, ALDH1L2, ALDH2, ALDH3A2, ALDH4A1,
ALDH5A1, ALDH6A1, ALDH9A1, ALDOA, ALDOC, ALG10B, ALG11, ALG12, ALG14, ALG2, ALG3, ALG6, ALG8, ALK, ALKBH3, ALKBH4, ALKBH6, ALOX5, ALS2, ALYREF, AMACR, AMDHD1, AMER1, AMIGO1, AMN1,
AMOT, AMOTL2, AMZ2P1, ANAPC1, ANAPC13, ANAPC15, ANAPC2, ANAPC7, ANGEL2, ANGPT1, ANGPTL4, ANKDD1A, ANKMY2, ANKRA2, ANKRD13A, ANKRD16, ANKRD17, ANKRD18B, ANKRD18DP, ANKRD20A11P, ANKRD20A5P, ANKRD27, ANKRD28, ANKRD29, ANKRD35,
ANKRD36, ANKRD36B, ANKRD36BP2, ANKRD40, ANKRD49, ANKRD50, ANKRD53, ANKRD63, ANKS3, ANKS6, ANO10, ANO6, ANPEP, ANTKMT, ANTXR1, ANXA2, ANXA2R, ANXA3, ANXA4, ANXA5, ANXA7, AOPEP, AOX1, AP1AR, AP1B1,
AP1G1, AP1M1, AP1S1, AP1S2, AP1S3, AP3B1, AP3B2, AP3M1, AP3S1, AP4B1, AP4M1, AP5Z1, APAF1, APBA1, APEX1, APEX2, APH1A, APH1B, API5, APIP, APLF, APLN, APOBEC3B, APOBEC3C, APOBEC3F,
APOBEC3G, APOC1, APOM, APOO, APOOL, APPL2, APTX, AQP11, AQR, ARAP3, ARB2A, ARC, ARF4, ARFGAP1, ARFGAP3, ARFGEF1, ARFGEF3, ARFIP1, ARFIP2, ARFRP1, ARG2, ARHGAP1, ARHGAP10, ARHGAP12, ARHGAP18,
ARHGAP20, ARHGAP21, ARHGAP22, ARHGAP23, ARHGAP26, ARHGAP29, ARHGAP31, ARHGAP33, ARHGEF10, ARHGEF16, ARHGEF18, ARHGEF37, ARHGEF39, ARHGEF40, ARID4A, ARIH2, ARIH2OS, ARL1, ARL11, ARL14EP, ARL15, ARL16, ARL2BP, ARL3, ARL4A,
ARL5A, ARL6, ARMC1, ARMC10, ARMC2, ARMC3, ARMC5, ARMC6, ARMC7, ARMC8, ARMC9, ARMCX1, ARMH1, ARMH4, ARNT, ARPC1A, ARPC4, ARPC4-TTLL3, ARRDC4, ARSJ, ARSK, ART5, ASAH2B, ASAP3, ASB1,
ASB13, ASB16-AS1, ASB3, ASB8, ASCC1, ASCC3, ASH2L, ASL, ASNS, ASPH, ASPHD2, ASPM, ASRGL1, ASXL2, ATAD2B, ATAD3A, ATAD3B, ATAD5, ATE1, ATF2, ATF6, ATF7, ATG10, ATG101, ATG12,
ATG13, ATG16L2, ATG2B, ATG3, ATG4A, ATG4B, ATG4C, ATG4D, ATG9A, ATOSA, ATP10D, ATP12A, ATP1A1-AS1, ATP1A3, ATP1B1, ATP1B3, ATP5F1A, ATP5F1C, ATP5MC1, ATP5MC3, ATP5ME, ATP5MJ, ATP5PB, ATP6AP1, ATP6AP2,
ATP6V0D1, ATP6V1C1, ATP6V1D, ATP6V1F, ATP6V1H, ATP8A1, ATP8B2, ATPAF2, ATRNL1, ATXN1L, ATXN7L1, ATXN7L2, AUNIP, AURKA, AURKAIP1, AURKB, AVEN, AVPI1, AXDND1, AZI2, B3GALNT2, B3GAT3, B3GLCT, B3GNT4, B3GNT9,
B4GALNT2, B4GALT7, B9D1, B9D2, BABAM1, BABAM2, BACE1, BAG1, BAG5, BAIAP2L1, BANF1, BANK1, BANP, BAP1, BARD1, BAX, BBIP1, BBLN, BBOF1, BBS1, BBS12, BBS2, BBS4, BBS5, BBS7,
BBS9, BCAN, BCAS2, BCAS3, BCAS4, BCCIP, BCDIN3D, BCKDHA, BCKDHB, BCKDK, BCL2A1, BCL2L11, BCL2L12, BCL3, BCL6B, BCL7A, BCL7C, BCO2, BCORP1, BCS1L, BDP1, BEND3, BET1, BET1L, BEX2,
BHLHA15, BICD1, BICDL1, BIK, BIRC2, BIRC5, BLM, BLMH, BLOC1S2, BLOC1S5, BLOC1S5-TXNDC5, BLVRA, BLVRB, BMAL1, BMF, BMP1, BMP2K, BMP4, BMP8A, BMPR1A, BMS1, BMS1P4, BNIP2, BNIP3, BOK-AS1,
BOLA1, BOLA3, BOLA3-DT, BOLL, BORA, BORCS7, BORCS7-ASMT, BPGM, BPHL, BPNT1, BRAP, BRCA1, BRCA2, BRCC3, BRD7, BRD8, BRF2, BRIP1, BRPF3, BRWD1, BSN, BSN-DT, BST2, BTAF1, BTBD10,
BTBD6, BTBD7, BTBD8, BTBD9, BTD, BTF3L4, BTN2A3P, BTN3A1, BTRC, BUB1, BUB1B, BUD31, BZW1, BZW2, C11orf24, C11orf65, C11orf71, C11orf91, C12orf43, C12orf56, C12orf60, C14orf119, C14orf132, C14orf93, C15orf40,
C15orf61, C16orf46, C16orf95, C18ORF21, C19orf25, C19orf38, C19orf44, C19orf47, C19orf73, C1GALT1, C1orf115, C1orf122, C1orf159, C1orf162, C1orf174, C1orf21, C1orf220, C1orf53, C1orf56, C1orf74, C1QBP, C1QL4, C1QTNF1, C1QTNF2, C1R,
C20orf96, C21orf58, C21orf91, C22orf23, C2CD2, C2CD3, C2CD4C, C2orf15, C2orf42, C2orf76, C3AR1, C3orf52, C3orf62, C3orf70, C3orf80, C4BPB, C4orf36, C4orf46, C5orf15, C5orf22, C5orf34, C5orf52, C5orf63, C6orf120, C6orf132,
C6orf52, C6orf62, C6orf89, C7orf25, C7orf57, C8orf33, C9orf163, C9orf43, CA13, CA2, CAAP1, CABIN1, CABYR, CACFD1, CACHD1, CACNA1A, CACNA1C, CACNA2D2, CACTIN, CADM1, CAGE1, CALCOCO1, CALR3, CALU, CALY,
CAMK1, CAMK2G, CAMK2N2, CAMKK1, CAMKMT, CAMKV, CAMLG, CAMSAP2, CAMSAP3, CAND2, CANX, CAPN10, CAPN15, CAPN5, CAPRIN2, CAPS2, CAPZA1, CARD10, CARD6, CARS1, CASC2, CASC3, CASD1, CASK, CASTOR3P,
CATSPERE, CAV2, CBFB, CBLL1, CBX6, CBX7, CBY1, CC2D1A, CC2D2B, CCAR2, CCDC102B, CCDC110, CCDC121, CCDC122, CCDC124, CCDC13, CCDC134, CCDC136, CCDC137, CCDC138, CCDC14, CCDC144BP, CCDC15, CCDC150, CCDC159,
CCDC169, CCDC169-SOHLH2, CCDC171, CCDC174, CCDC175, CCDC180, CCDC181, CCDC184, CCDC28A, CCDC39, CCDC43, CCDC50, CCDC57, CCDC59, CCDC6, CCDC62, CCDC63, CCDC7, CCDC74A, CCDC82, CCDC83, CCDC87, CCDC88A, CCDC93, CCKBR,
CCNB2, CCNF, CCNG2, CCNH, CCNJ, CCNQ, CCNT2, CCNYL1, CCRL2, CCS, CCT2, CCT5, CCT6A, CCT6A2P, CCT6B, CCT7, CCZ1B, CD226, CD274, CD2AP, CD2BP2, CD300LD, CD302, CD320, CD34,
CD3D, CD40, CD58, CD70, CD99L2, CD99P1, CDAN1, CDC123, CDC20, CDC20B, CDC23, CDC25A, CDC25C, CDC26, CDC27, CDC37, CDC37L1, CDC6, CDC7, CDCA5, CDCA7, CDH15, CDH24, CDHR1, CDIN1,
CDIP1, CDIPT, CDK1, CDK10, CDK11A, CDK11B, CDK17, CDK19, CDK2, CDK20, CDK5RAP1, CDK5RAP2, CDK5RAP3, CDK7, CDK8, CDKL2, CDKL3, CDKL5, CDKN1B, CDKN1C, CDKN2B-AS1, CDKN3, CDNF, CDO1, CDPF1,
CDS1, CDYL2, CEACAM1, CEACAM21, CEBPG, CEBPZ, CECR3, CECR7, CELSR2, CENATAC, CENPA, CENPBD1P, CENPE, CENPF, CENPH, CENPM, CENPN, CENPO, CENPP, CENPU, CEP112, CEP120, CEP135, CEP152, CEP162,
CEP19, CEP192, CEP20, CEP250, CEP290, CEP295, CEP350, CEP41, CEP44, CEP57, CEP57L1, CEP70, CEP72, CEP76, CEP78, CEP83, CEP89, CERCAM, CERS2, CERS5, CERS6, CERT1, CES2, CETN2, CETN4P,
CFAP119, CFAP20DC, CFAP221, CFAP263, CFAP276, CFAP298, CFAP299, CFAP36, CFAP410, CFAP418, CFAP43, CFAP52, CFAP57, CFAP58, CFAP61, CFAP69, CFAP70, CFAP90, CFAP95, CFAP97, CFDP1, CFL2, CFP, CGN, CH25H,
CHAC1, CHAF1A, CHAF1B, CHAMP1, CHCHD1, CHCHD2, CHCHD5, CHCHD6, CHD8, CHD9, CHDH, CHERP, CHFR, CHIC1, CHIC2, CHKA, CHKB, CHKB-CPT1B, CHMP1A, CHMP1B, CHMP3, CHN1, CHPT1, CHRAC1, CHRNA5,
CHST6, CHSY3, CHTF18, CHTF8, CIAO2B, CIAPIN1, CIB2, CIBAR1, CIDECP1, CILP2, CIMIP2C, CIMIP6, CIPC, CISD2, CISD3, CIT, CITED1, CITED4, CKAP2L, CKAP5, CKS1B, CKS2, CLASP2, CLASRP, CLBA1,
CLCC1, CLCN3, CLCN5, CLCN7, CLDN1, CLDN12, CLDN23, CLEC12A, CLEC14A, CLGN, CLIC3, CLIC4, CLIP3, CLMB, CLMN, CLMP, CLN5, CLN6, CLNS1A, CLOCK, CLP1, CLPB, CLPSL2, CLPTM1L, CLSPN,
CLSTN1, CLSTN3, CLTB, CLTC, CLTCL1, CLU, CLUH, CLYBL, CMAHP, CMC1, CMC4, CMPK1, CMPK2, CMTM2, CMTM4, CMTM6, CNEP1R1, CNIH1, CNIH2, CNKSR3, CNOT10, CNOT4, CNOT7, CNP, CNPY4,
CNR1, CNRIP1, CNST, CNTNAP1, COA1, COA3, COA5, COA8, COCH, COG1, COG3, COG4, COG6, COG8, COL23A1, COL25A1, COL5A1, COL6A2, COL9A3, COLGALT1, COMMD1, COMMD10, COMMD2, COMMD3, COMMD3-BMI1,
COMMD4, COMMD8, COMMD9, COPA, COPB1, COPB2, COPG1, COPG2, COPRS, COPS2, COPS7A, COPS8, COPZ1, COQ2, COQ3, COQ4, COQ5, COQ7, COQ8A, COQ9, CORO1C, CORO2A, COX11, COX14, COX19,
COX20, COX4I1, COX5A, COX5B, COX6A1, COX7A2, COX7A2L, COX8A, COXFA4L3, CPAP, CPE, CPEB3, CPEB4, CPED1, CPLANE1, CPNE8, CPOX, CPPED1, CPQ, CPSF2, CPSF4, CPSF7, CPT1C, CPXM1, CR1,
CR1L, CRABP2, CRACR2A, CRADD, CRCP, CREB1, CREB3L2, CREBRF, CREG2, CRELD1, CRELD2, CREM, CRIP2, CRIP3, CRIPT, CRISPLD2, CRMA, CROCC, CROT, CRTAM, CRYL1, CSE1L, CSGALNACT2, CSNK1D, CSNK1E,
CSNK1G3, CSNK2A2, CSRP2, CSTF1, CSTF2, CSTF3, CSTPP1, CTBP2, CTC1, CTDSPL2, CTH, CTHRC1, CTNNA1, CTNNBL1, CTNS, CTR9, CTSF, CTSH, CTSL, CTSO, CTSW, CTTN, CTTNBP2, CTTNBP2NL, CTU1,
CTXN1, CUEDC2, CUL4A, CUTA, CUTC, CUX2, CWC15, CWC22, CWC27, CWF19L1, CWF19L2, CXCL16, CXCL2, CXCL3, CXorf38, CXorf58, CYB561, CYB561A3, CYB561D2, CYB5A, CYB5B, CYB5D2, CYB5R1, CYB5R3, CYBA,
CYC1, CYP2J2, CYP2R1, CYP2S1, CYP2U1, CYP39A1, CYP4F22, CYP51A1, CYREN, CYRIA, CYRIB, CYSTM1, CYTH2, CYTH3, CZIB, DAB2, DACH1, DACH2, DACT3, DAGLA, DAGLB, DAP, DAP3, DAPK2, DAPP1,
DBF4, DBF4B, DBI, DBT, DCAF13, DCAF17, DCAF4, DCAF6, DCAF8, DCAKD, DCBLD1, DCBLD2, DCDC1, DCHS2, DCP1A, DCPH1, DCPS, DCTN5, DCTN6, DCTPP1, DCUN1D2, DCUN1D3, DCUN1D5, DDB1, DDI2,
DDIT3, DDIT4L, DDN, DDX11, DDX11L2, DDX12P, DDX19A, DDX20, DDX21, DDX23, DDX41, DDX42, DDX46, DDX49, DDX51, DDX52, DDX54, DDX55, DDX59, DDX60, DDX60L, DEDD, DEK, DENND1C, DENND2C,
DENND3, DENND5A, DENND6B, DEPDC1, DEPDC1B, DEPTOR, DERA, DERL2, DERL3, DESI1, DESI2, DET1, DGAT1, DGAT2, DGCR5, DGCR6L, DGCR8, DGKA, DGKE, DGKZ, DHCR24, DHCR7, DHDDS, DHDH, DHFR,
DHODH, DHPS, DHRS1, DHRS11, DHRS12, DHRS4, DHRS4L1, DHRS4L2, DHRS7B, DHX29, DHX30, DHX35, DHX38, DHX57, DIDO1, DIP2A, DIPK1A, DIPK1C, DIRC3, DIS3, DIS3L2, DISP1, DISP2, DKC1, DLD,
DLG1, DLGAP5, DLL1, DLX1, DMAC2, DMAC2L, DMAP1, DMRT2, DMWD, DMXL1, DMXL2, DNAAF19, DNAAF3, DNAAF4-CCPG1, DNAAF8, DNAAF9, DNAH10, DNAH11, DNAH6, DNAH7, DNAH8, DNAI2, DNAI7, DNAJA2, DNAJB2,
DNAJB4, DNAJB5, DNAJB9, DNAJC10, DNAJC11, DNAJC13, DNAJC17, DNAJC18, DNAJC19, DNAJC21, DNAJC24, DNAJC25, DNAJC25-GNG10, DNAJC27, DNAJC27-AS1, DNAJC28, DNAJC3, DNAJC30, DNAJC4, DNAJC5, DNAJC9-AS1, DNAL1, DNASE1L1, DNM1P46, DNMBP,
DNMT3A, DNMT3B, DNPEP, DNPH1, DNTTIP1, DOC2A, DOCK3, DOCK7, DOCK8, DOCK9, DOK1, DOK4, DOLK, DONSON, DORIP1, DPCD, DPH2, DPH5, DPH6, DPH7, DPM1, DPM3, DPP3, DPP7, DPP9,
DPY19L1, DPY19L2, DPY19L2P2, DPY19L3, DPY19L4, DPY30, DPYD, DPYSL4, DRAM1, DRG1, DRG2, DROSHA, DSCC1, DSG2, DSN1, DSTYK, DTD1, DTD2, DTL, DTNB, DTNBP1, DTWD1, DTWD2, DTX3, DTX3L,
DTX4, DTYMK, DUS1L, DUS3L, DUS4L, DUSP1, DUSP10, DUSP12, DUSP15, DUSP16, DUSP18, DUSP2, DUSP23, DUSP26, DUSP3, DUSP4, DUSP5, DUSP6, DUT, DXO, DYDC1, DYDC2, DYNC1LI1, DYNC2H1, DYNLL1,
DYNLRB1, DYNLRB2, DYNLT3, DYRK3, DYSF, E2F1, E2F5, E2F6, E2F7, EAF2, EAPP, EARS2, EBF3, EBNA1BP2, EBP, EBPL, ECD, ECE1, ECE2, ECHDC3, ECRG4, EDA, EDA2R, EDC3, EDEM2,
EDEM3, EDF1, EDN1, EEF1A2, EEF1B2, EEF1E1, EEF1E1-BLOC1S5, EEF1G, EEF2, EEPD1, EFCAB10, EFCAB12, EFCAB6, EFCAB7, EFHC1, EFHD1, EFL1, EFNA4, EFNB2, EFR3A, EFR3B, EFTUD2, EHD3, EHHADH, EID3,
EIF1AD, EIF1AY, EIF1B, EIF2A, EIF2AK3, EIF2AK4, EIF2B1, EIF2B2, EIF2B4, EIF2S1, EIF2S3, EIF3B, EIF3D, EIF3F, EIF3I, EIF4E1B, EIF4E2, EIF5A2, EIF6, ELAC1, ELAC2, ELFN2, ELL3, ELMO2, ELMOD2,
ELMOD3, ELOF1, ELOVL1, ELOVL3, ELOVL4, ELOVL7, ELP3, ELP4, EMBP1, EMC2, EMC4, EMC6, EMC8, EME1, EMID1, EML1, EML2, EML5, EMX1, EMX2OS, ENAH, ENDOD1, ENDOV, ENG, ENGASE,
ENHO, ENKD1, ENOX1, ENPP1, ENPP2, ENPP4, ENPP5, ENTPD2, ENTPD3, ENTPD5, ENTPD7, EOGT, EOMES, EP400, EPB41, EPB41L5, EPC2, EPCAM, EPG5, EPHA2, EPHA3, EPHA4, EPHA7, EPHB1, EPHB4,
EPHX1, EPOP, EPS15L1, ERAL1, ERBB3, ERCC2, ERCC3, ERCC4, ERCC6, ERCC6L, ERCC8, EREG, ERG28, ERGIC3, ERI3, ERICH1, ERICH5, ERLEC1, ERMAP, ERMARD, ERN1, ERO1B, ERP44, ERRFI1, ERV3-1,
ERVMER34-1, ESAM, ESPL1, ESR2, ESRP1, ESYT3, ETAA1, ETF1, ETNK2, ETNPPL, ETV3, ETV5, EVA1B, EVA1C, EVI5L, EXD2, EXD3, EXO5, EXOC1, EXOC3, EXOC3-AS1, EXOC8, EXOG, EXOSC1, EXOSC2,
EXOSC3, EXOSC4, EXOSC5, EXOSC7, EXPH5, EXTL3, EYA3, EZH2, F11R, F2R, FA2H, FAAH, FAAP100, FAAP24, FADS3, FADS6, FAF2, FAHD2A, FAM110B, FAM110C, FAM111B, FAM114A1, FAM114A2, FAM120A2P, FAM124A,
FAM131B, FAM131C, FAM135A, FAM13A, FAM149B1, FAM151B, FAM153CP, FAM156A, FAM161A, FAM161B, FAM163A, FAM167A, FAM168A, FAM168B, FAM171A2, FAM171B, FAM174B, FAM185A, FAM20B, FAM216A, FAM217B, FAM218A, FAM222A, FAM222B, FAM227B,
FAM229B, FAM24B, FAM24B-CUZD1, FAM32A, FAM3A, FAM3C, FAM47E, FAM47E-STBD1, FAM50B, FAM53A, FAM66B, FAM66C, FAM76A, FAM76B, FAM81A, FAM86C1P, FAM86C2P, FAM86DP, FAM86EP, FAM86FP, FAM86HP, FANCA, FANCD2, FANCE, FANCG,
FANCI, FANCL, FANCM, FAR1, FARP2, FARS2, FARSB, FASTKD2, FAT4, FAU, FBF1, FBH1, FBLN5, FBLN7, FBXL13, FBXL18, FBXL20, FBXL6, FBXO10, FBXO16, FBXO2, FBXO22, FBXO25, FBXO28, FBXO30,
FBXO38, FBXO4, FBXO41, FBXO42, FBXO45, FBXO46, FBXO48, FBXO5, FBXW2, FBXW9, FCHO1, FCHO2, FCHSD1, FCHSD2, FCSK, FDPS, FDXR, FECH, FEM1A, FEN1, FERRY3, FGD1, FGF14-IT1, FGF22, FGFR1OP2,
FGGY, FGL2, FH, FHIP1A, FHIP1B, FHIP2A, FHIT, FHL1, FHL3, FHOD3, FICD, FIG4, FIGNL1, FIRRM, FKBP11, FKBP15, FKBP8, FKBP9, FKRP, FKTN, FLCN, FLJ22184, FLJ30679, FLT3, FLT4,
FLVCR1, FLVCR1-DT, FLYWCH2, FMC1, FMN1, FMNL2, FMO5, FN1, FN3K, FNBP1L, FNBP4, FNDC3A, FNDC4, FNIP1, FNTB, FOXD1, FOXN2, FOXO4, FOXRED1, FOXRED2, FPGS, FPGT, FPGT-TNNI3K, FRA10AC1, FRG1,
FRG1BP, FRMD4B, FRMD5, FRMD6-AS1, FRMPD1, FSBP, FSD1, FSD1L, FSIP1, FSTL1, FTCDNL1, FTL, FTSJ3, FUBP3, FUNDC1, FUNDC2, FUS, FXR2, FZD10, FZD2, FZD3, FZD5, FZD9, G0S2, G6PD,
GAA, GAB1, GAB2, GABARAPL1, GABPA, GABPB1-IT1, GADD45G, GADL1, GALE, GALK2, GALNT10, GALNT11, GALNT12, GALNT16, GALNT3, GALNT6, GALR1, GAMT, GAN, GANC, GAPDH, GAPVD1, GAREM1, GAS2, GAS2L1,
GAS2L3, GAS5, GAS6, GAS7, GATA4, GATAD1, GATAD2A, GATB, GBA1LP, GBGT1, GBP1P1, GBP4, GBX1, GCA, GCFC2, GCLM, GCN1, GCSH, GDAP1, GDI2, GDPD5, GEM, GEMIN8, GEN1, GFER,
GFM1, GFM2, GFOD1, GFOD2, GFPT1, GFPT2, GGACT, GGCX, GGH, GGN, GGT7, GHDC, GHITM, GID4, GIN1, GINM1, GINS1, GINS2, GINS3, GIPC1, GIPC2, GIPC3, GJA3, GJB6, GJC3,
GK, GK5, GKAP1, GLCE, GLE1, GLG1, GLI4, GLIPR1L2, GLMN, GLMP, GLOD4, GLRX, GLT8D1, GM2A, GMDS, GMEB1, GMFB, GMNN, GMPPB, GMPR2, GNA13, GNAI1, GNAO1, GNAZ, GNB1L,
GNB4, GNG4, GNG7, GNL2, GNMT, GNPDA1, GNPDA2, GNPTAB, GNS, GOLGA1, GOLGA2, GOLGA5, GOLGB1, GOLIM4, GOLM1, GOLM2, GOLPH3L, GOLT1A, GOLT1B, GON7, GOPC, GORAB, GORASP1, GOSR1, GOT1,
GPALPP1, GPAM, GPAT3, GPAT4, GPATCH11, GPATCH3, GPATCH4, GPC1, GPC2, GPC3, GPER1, GPHRA, GPN1, GPN3, GPR137B, GPR153, GPR161, GPR176, GPR19, GPR3, GPR37, GPR63, GPR68, GPRASP1, GPRC5A,
GPRC5B, GPS1, GPSM2, GPT2, GPX1, GPX3, GPX7, GRAMD1C, GREM2, GRHL1, GRHPR, GRIPAP1, GRK3, GRPEL1, GSAP, GSN, GSS, GSTM1, GSTM2, GSTM4, GSTO2, GSTP1, GSTT1, GTF2E1, GTF2E2,
GTF2F1, GTF2F2, GTF2H2C, GTF2H2C_2, GTF2H3, GTF3C1, GTF3C2, GTF3C5, GTPBP10, GTPBP2, GTPBP3, GTPBP4, GTSE1, GTSE1-DT, GTSF1, GUCD1, GUF1, GUSBP1, GUSBP4, GXYLT1, GYS1, H2AC13, H2AC14, H2AC15, H2AC20,
H2AC25, H2BC10, H2BC13, H2BC14, H2BC21, H2BC26, H2BC5, H3C13, H4C1, H4C3, H4C9, H6PD, HACD1, HACD3, HACD4, HACE1, HACL1, HADH, HADHA, HADHB, HAP1, HAR1B, HARBI1, HARS1, HARS2,
HAS3, HASPIN, HAUS2, HAUS4, HAUS5, HAUS6, HAUS8, HAVCR2, HBM, HBP1, HCCS, HCFC2, HCG11, HCG18, HCG25, HCK, HCN3, HCRTR1, HDAC10, HDAC11, HDAC2, HDAC3, HDGFL3, HDHD2, HDHD5-AS1,
HDX, HEATR5A, HEATR5B, HEATR6, HEBP2, HECTD1, HECTD2, HECTD4, HELLS, HELQ, HELZ2, HENMT1, HERC1, HERC3, HERC5, HERC6, HES1, HES2, HES5, HES6, HEXA, HEXA-AS1, HEYL, HFE, HFM1,
HGS, HIBADH, HIBCH, HIGD1A, HIGD2A, HIGD2B, HILPDA, HINT2, HIP1, HIPK2, HIRIP3, HIVEP2, HJURP, HLA-L, HLCS, HLX, HMBOX1, HMCES, HMCN1, HMGA2, HMGB1, HMGB3, HMGCL, HMGCR, HMGCS1,
HMGN1, HMGN2, HMGN4, HMGXB4, HMMR, HMOX2, HNRNPA1L2, HNRNPH2, HNRNPLL, HOMER1, HOMEZ, HOPX, HOTTIP, HOXA11, HOXA11-AS, HOXA13, HOXA4, HOXB13, HOXD1, HOXD11, HOXD9, HP1BP3, HPCAL4, HPDL, HPN,
HPRT1, HPS1, HPS3, HPS4, HPSE, HROB, HS1BP3, HS3ST1, HSBP1, HSBP1L1, HSCB, HSD17B14, HSD17B4, HYCC2, IFT38, IFTAP, ILRUN, INAVA, INKA1, INKA2, INTS13, INTS15, JHY, JPT2, KICS2,
KNL1, KYAT3, LINC02693, LINC02716, LINC02875, LINC02913, LRRC8C-DT, LTAP1, LY6S-AS1, MACROH2A2, MCRIP1, METTL26, MIGA1, MIMS1, MINDY4, MIR3667HG, MIR4453HG, MISO1, MOSMO, MRM2, MRNIP, MTRES1, NDUFAF8, NIBAN3, NICOL1,
NIPSNAP2, NKAPD1, NOCT, NOP53, NOPCHAP1, PABIR1, PAK6-AS1, PALM2AKAP2, PAXX, PEAK3, PEX39, PGCKA1, PHAF1, PHETA1, PHETA2, PIMREG, PLAAT5, POPDC1, PRMT2IP, PRXL2C, PSME3IP1, PUDP, QNG1, QTGAL, QTMAN,
RAMAC, RETREG1, RETREG2, RIDA, RIGI, RIMOC1, RMP64, RNF32-DT, RPP38-DT, RTL10, RTL8A, RTRAF, RUSF1, SACK1F, SACK1H, SELENOI, SGF29, SIRAL1, SLC49A4, SLC71A2, SLC71A3P, SLF1, SLX9, SMIM29, SPINDOC,
SPMAP1, SPMIP4, STMP1, STUM, TEDC2, TENT5B, TEPSIN, TIMM29, TLE5, TMEM121B, TMEM250, TMEM266, TMEM267, TMEM268, TOGARAM1, TOP6BL, TSLIG3A, TWNK, UTP25, UTP4, VCF1, VCF2, VMA22, VPS50, WASHC2A,
WASHC2C, WASHC3, WHRN, XTBD1, YJU2, YJU2B, ZBED8L, ZFTA, ZNF22-AS1, ZNF473CR, ZNF875, ZNG1C, ZNG1E
